Set: pi3kakt1
Species: Homo sapiens
Database: Harmonizome dataset GeneRIF Biological Term Annotations
Set type: biological term
Association: gene-biological term associations from literature-supported statements describing functions of genes
Measurement: association by literature curation

Genes (12):
- FGF2 (fibroblast growth factor 2)
- BRCA1 (BRCA1 DNA repair associated)
- BTG2 (BTG anti-proliferation factor 2)
- PIK3CA (phosphatidylinositol-4,5-bisphosphate 3-kinase catalytic subunit alpha)
- MAPK1 (mitogen-activated protein kinase 1)
- VEGFA (vascular endothelial growth factor A)
- AKT1 (AKT serine/threonine kinase 1)
- MAPK3 (mitogen-activated protein kinase 3)
- ITGB1 (integrin subunit beta 1)
- PTK2 (protein tyrosine kinase 2)
- SRC (SRC proto-oncogene, non-receptor tyrosine kinase)
- EZH2 (enhancer of zeste 2 polycomb repressive complex 2 subunit)
